Gene list: cln3
Organism: Homo sapiens
Source: Harmonizome dataset GeneRIF Biological Term Annotations
Set type: biological term
Association: gene-biological term associations from literature-supported statements describing functions of genes
Measurement: association by literature curation
ceroid-lipofuscinosis, neuronal 3. This gene encodes a protein that is involved in lysosomal function. Mutations in this, as well as other neuronal ceroid-lipofuscinosis (CLN) genes, cause neurodegenerative diseases commonly known as Batten disease or collectively known as neuronal ceroid lipofuscinoses (NCLs). Many alternatively spliced transcript variants have been found for this gene. [provided by RefSeq, Jul 2008] (NCBI Entrez Gene Database, 1201)

Genes (6):
CLN3, CLN5, CLN6, HEXB, HOOK1, TPP1
